Organism: Caenorhabditis elegans
Source: Gene Ontology annotations
Aspect: biological process
Evidence codes: IBA biological aspect of ancestor

Genes annotated directly (1):
- JC8.4 (CMP/dCMP-type deaminase domain-containing protein): involved in, IBA

GO term: tRNA wobble adenosine to inosine editing
The process in which an adenosine at position 34 of a tRNA is post-transcriptionally converted to inosine. The wobble nucleoside of the tRNA sequence  (position 34) corresponds to the first position of the anticodon.
Identifier: GO:0002100
Parent terms: is a tRNA wobble base modification; is a adenosine to inosine editing
